Compound: ketoprofen
Species: Homo sapiens
Database: DSigDB
Evidence: PubChem bioassay activity

Targets (4):
- ABCB1 (ATP binding cassette subfamily B member 1)
- CFTR (CF transmembrane conductance regulator)
- GOPC (golgi associated PDZ and coiled-coil motif containing)
- PMP22 (peripheral myelin protein 22): Potency 23.9341 uM
